Gene list: MP:0004981 decreased neuronal precursor cell number
Species: Mus musculus
Database: Enrichr library MGI Mammalian Phenotype 2017
Set type: genes associated with a phenotype

Genes (29):
Aspm, Cckar, Cep63, Cntf, Dagla, Dmrta2, Erbb2, Fst, Gas1, Jag1, Katnb1, Kif20b, Lmx1b, Neil3, Nes, Neurog2, Npy1r, Npy2r, Phox2b, Psen1, Ptbp2, Ptf1a, Slk, Srrm4, Trp53,
Vit, Wdfy3, Wdr62, Zfp521
